Organism: Homo sapiens
Source: ChEA3 tissue library, all tissues
Content: genes co-expressed with the factor in samples of this tissue

Co-expressed genes (300):
AC093162.5, RP11-578F21.2, AK4P4, RAB43P1, TUBB7P, NANOGP5, ACCSL, NLRP4, ACTL8, H1-8, ZAR1L, TUBBP5, NLRP13, KPNA7, TUBB8P7, PABPN1L, MKRN6P, NLRP9, NLRP11, SP140L, PCP4L1, TUBB8P10, GDF9, CFAP58, DNMT1,
MSRA, PRSS36, HNRNPA1P8, CTD-2114J12.1, TRIM77, TPRXL, TUBB8, ZP4, ZNF840P, EBLN1, BOD1, DGKZP1, TUBB8P9, TUBB8P4, EZHIP, FIGLA, TUBB8B, AC108868.3, TECTA, HSF2BP, OOEP, FAM228A, ZAR1, DMRTB1, RP4-592A1.2,
WEE2, SLC6A5, CCNB3, C11orf40, NLRP5, SUPT20HL2, HSPD1P3, KRABD5, ZP2, KHDC3L, FAM90A24, GEMIN5, OR8G5, NCAPD2P1, ZMYM6, ST3GAL1P1, ASS1P11, MKNK1, PADI6, ARB2BP, SH2D4A, TENT4A, PANK4, REC114, GTF2A1L,
BCL2L10, RP11-114M5.3, SPDYC, SAXO1, CTD-2315A10.1, RNF34, HMGN1P18, TCL1A, FAM90A12, EIF4E1B, ABCC6P1, GGACT, GPRIN3, RBM46, DPPA3, RP1-253B10.1, RP11-723O4.6, PDE6C, NPM2, PROSER1, ZSWIM3, RP3-454G6.2, OTX2, EIF4ENIF1, ADAD1,
RP11-335F8.2, FAM13A, KLRB1, TDRD1, SOHLH2, BMP6, ZP1, GPR39, AC015688.3, MICAL2, OOSP2, UNC13C, PKD1L3, SLC38A8, AC226119.4, ZNF155, CCDC27, CEP162, TLE6, PNLDC1, NAA11, ZC2HC1B, DPPA5, PAIP1, B3GNT2,
TGM7, FAM220A, HACL1, DCDC2, DXO, ALG1L13P, AURKC, BTG4, PATL2, CNBD1, PTPN7, PGS1, BMP15, GNAT2, UBE2Q2, APAF1, RGS2, TUBB8P6, PPIAL4F, MSL3, RNF4, USP4, ZNF215, ZP3, TUBB8P8,
HENMT1, BTBD10, MTMR3, H1-1, FIP1L1, IRAK4, CDK7, ARFIP1, CHMP4BP1, GPR65, DDX10, RASSF1, RP11-397J20.1, EBAG9, PARL, SNAP29, ASTL, RIIAD1, NPM1P49, IWS1, TRDC, ALG1L15P, PTGDR, TUBB8P11, NUP93,
PRR20C, FBXO34, WI2-89927D4.1, SIN3A, SYTL3, STAG3, GUSB, BBS9, OR6K1P, MAEL, PDE8B, HERC6, TNFSF12-TNFSF13, NLRP8, GNA14, HPF1, SVOPL, TRBV21-1, MBTPS2, ABHD3, SMAD7, CH507-42P11.2, AURKA, RP1-273G13.2, GNRH2,
DYNLT4, ARMC2, PARP8, RP11-235D19.4, KCNK9, GPR132, RP11-347H15.5, RP11-681L4.2, RNASEH1, ZNF574, RPL7P42, RP1-138B7.4, BBS4, VPS4B, TMEM131L, DLGAP5, DPPA3P2, CPA6, NR1H2, GOT2P3, OVCH2, RNF38, ZNF701, RBBP5, SHISAL2A,
GYG1, BRIX1, PTTG1, IAH1, HDGFL1, TBPL1, DDX4, FES, BPGM, MTND4P26, ANKRD44, RNF216P1, LINGO2, ZFPL1, KIF4A, PIWIL3, RP11-500M8.7, C16orf54, SKOR1, ZNF783, PAXIP1, BRD7P1, RP11-638I8.1, MYLIP, TDRD6,
SLC35A2, SETD4, RNASEL, SETP3, PIGW, MTM1, KDM1B, SH3KBP1, TULP3, ZFYVE27, LRRC8C, TMEM252, RHOXF2, UHRF1, ZNF44, IPO8, PLEK2, RP11-697N18.3, GPS2P1, CCR3, UNKL, HNRNPA1P74, IK, VPS41, VCPIP1,
OLFM3, RP11-119D9.4, CPT2, COPS4, MYNN, RNPS1, PRDM10, ADD3, RIPOR2, PET117, NANOS1, TOX4, MYO1H, COX4I2, EIF3KP2, PCDH11X, TTC21B, IQUB, HYLS1, VN1R108P, CTSO, AOAH, SNRPGP5, SLC7A7, AC023491.2

Transcription factor: ZBTB49 (zinc finger and BTB domain containing 49)
